Disease: primary ciliary dyskinesia 3
Species: Rattus norvegicus
Database: Alliance of Genome Resources disease annotations
Description: A primary ciliary dyskinesia that is characterized by autosomal recessive inheritance with outer dynein arm defect, ciliary akinesia and variable occurence of situs inversus and has material basis in homozygous or compound heterozygous mutation in the DNAH5 gene on chromosome 5p15.
Identifier: DOID:0110599
Synonyms: CILD3; DNAH5-RELATED CONDITION; primary ciliary dyskinesia 3, with or without situs inversus
Parent terms: is a primary ciliary dyskinesia
Evidence codes: IEA electronic annotation

Associated genes (1):
- Dnah5 (dynein, axonemal, heavy chain 5): implicated via orthology, IEA based on DNAH5 (Hsa), Dnah5 (Mmu)
